Organism: Homo sapiens
Source: ChEA3, ARCHS4 co-expression library
Content: the 300 genes whose expression follows the factor's most closely across public RNA-seq samples

Co-expressed genes (300):
CHCHD4P3, EVI2A, SNRPGP7, ASPA, NDP, OR7E93P, TMSB4XP3, ANGPTL6, AGRP, OLIG1, EFCAB6, ZNF189, NMUR2, TNR, APOBEC4, CHST9, MON1A, ZNF691, OR7E157P, CDCA4P1, SAXO2, PCDH12, DRC3, TMEM106B, NFIA,
DNAJA4, CLDND1, KHDC1, GOLGA2P5, NWD1, TIGD1, AHCY, EPPIN, SPEF2, EFHC1, CAPS2, KRT8P2, AKR1B15, CC2D2B, ZNF280D, SNRPB, LMNB2, HMGB3P22, ZKSCAN5, PGAM1, PCM1, ANKRD20A19P, PDXDC2P, POU5F2, NEK4P2,
TRAJ28, TULP4, EIF5A, PRMT1, TBCK, KCNIP4, ABHD17AP8, VARS1, CCL28, NME2, IGFL4, RPS10, GAPVD1, RPS17, SAR1B, CFAP69, ZNF615, ECT2L, L3HYPDH, MS4A8, TSPYL1, SSRP1, TSPAN19, HDGF, PHB1,
TMC2, USP43, PGBD4, CMTM6, CEPT1, CLHC1, NACC1, POGZ, TRIM28, NXNL2, NLGN3, DPYSL2, DNM1P28, CFAP70, CDHR3, FAM216B, AP2S1, KIAA0232, EPM2AIP1, REV3L, CFAP91, GALNT13, TTC34, RRAGD, TMEM131L,
KCNV1, TBL1XR1, OR6W1P, CFAP221, YBX1, RPL18AP7, NAPEPLD, LSM4, ADGB, U2AF2, LRRC59, SHMT2, HTN1, ATAD3A, NOC2L, SCN1A, RANBP1, SERBP1, DNAH6, DNAH2, PPP1R14B, TCF4, HYDIN, DTHD1, PYCR1,
P4HB, NFIB, HNRNPAB, PKM, RPL12, EIF4G1, CAPN3, TEX9, ANKRD36, MPPED2, FOXL2NB, NAV1, DAZAP1, KIFC1, TRAF7, TTLL9, RNF180, C1QBP, ZNF559, DNAAF1, RPL27, IL1RAPL1, GOLM2, TKT, GPM6B,
B4GALNT2, CUZD1, DNAH3, FSCN1, PTEN, SRM, HNRNPL, HMGA1, FKBP10, PRELID1, UBE2M, UBXN10, RPL18, BTF3, TMED9, PA2G4, DNAH12, SNTN, INCENP, PRKCSH, RSPH10B, BEST3, CA10, MRPL12, AK7,
OR13C1P, SPATA6L, APOL4, PPP1CB, SYTL4, HNRNPA3P9, CREB5, INTU, AKAP9, UBE2S, KMT2C, PHB2, ABCA5, ADRM1, PRPF19, ZNF37BP, HSPD1, ST8SIA5, SPACA3, PLEKHS1, PRDX6, CHD9, RCC1, GPR37L1, RPS23,
CICP13, OR7E154P, PDAP1, OR5AK1P, RPL8, PTPN3, NRG3, NPM3, CCT3, ACTG1P14, ZNF488, NCLN, PPP1R36, NT5DC2, PPIA, DCDC1, PDIA6, STK33, OR7E125P, OR7E121P, CCDC146, RPSA, CATSPERB, CEP97, TUFM,
DNAH10, CFL1, DNAH9, ENAM, KPNB1, ICA1L, CALR, SAE1, DUSP26, DYNAP, SECISBP2L, ERH, MRPS34, ETNK1, RPS24, LDLRAD1, PES1, BCO2, SYNE1, IGF2BP1, DDX54, RCC2, PCMTD2, IFT38, BSG,
RPL36, ANKUB1, N4BP2L2, ZNF737, RPL26, USF3, PEX5L, KANSL1L, SSBP2, CAPSL, INSL6, PSMA7, DRC9, SERPINH1, POLD1, PDZD2, TK1, HTRA4, ZBBX, ZNF37A, RPL7A, GALR1, ULK2, SLC4A2, CAD,
SLC1A5, DDOST, ZNF708, BOP1, PAN3, B4GALT2, PAICS, IPO4, E2F1, EIF3B, ZNF440, CCT5, APOD, CFAP65, IST1, SHC1, TEKT1, BMS1P16, DNAH7, FAM8A4P, CDC20, DZIP3, HIRA, SCD5, ACOT11

Transcription factor: ZFP3 (ZFP3 zinc finger protein)
